# FAM83A

Organism: Homo sapiens
Source: miEAA, NPInter mature

microRNAs (7):
hsa-miR-324-3p, hsa-miR-4296, hsa-miR-211-3p, hsa-miR-665, hsa-miR-423-5p, hsa-miR-3184-3p, hsa-miR-493-5p
